Disease: osteoglophonic dysplasia
Species: Homo sapiens
Database: GenCC gene-disease validity submissions
Identifier: MONDO:0008150

Genes (1):
- FGFR1 (fibroblast growth factor receptor 1): moderate (autosomal dominant, Ambry Genetics); limited (autosomal dominant, ClinGen) PMID:15625620 PMID:16470795; strong (autosomal dominant, Genomics England PanelApp); strong (autosomal dominant, Labcorp Genetics (formerly Invitae)) PMID:15625620 PMID:16470795; 3 more
